Organism: Homo sapiens
Source: GTRD 20.06 (part 3 of 6)
Method: at least one ChIP-seq meta-cluster of the factor in the promoter, -1000 to +100 bp from the transcription start site

Bound genes, continued:
ENSG00000253125, ENSG00000253133, ENSG00000253172, ENSG00000253234, ENSG00000253242, ENSG00000253257, ENSG00000253299, ENSG00000253320, ENSG00000253330, ENSG00000253395, ENSG00000253415, ENSG00000253445, ENSG00000253535, ENSG00000253549, ENSG00000253552, ENSG00000253553, ENSG00000253563, ENSG00000253582, ENSG00000253603, ENSG00000253618, ENSG00000253653, ENSG00000253669, ENSG00000253695, ENSG00000253702, ENSG00000253771,
ENSG00000253819, ENSG00000253865, ENSG00000253882, ENSG00000253893, ENSG00000253917, ENSG00000253945, ENSG00000253966, ENSG00000254010, ENSG00000254027, ENSG00000254042, ENSG00000254223, ENSG00000254262, ENSG00000254271, ENSG00000254279, ENSG00000254286, ENSG00000254333, ENSG00000254363, ENSG00000254554, ENSG00000254610, ENSG00000254635, ENSG00000254670, ENSG00000254678, ENSG00000254732, ENSG00000254762, ENSG00000254779,
ENSG00000254780, ENSG00000254791, ENSG00000254842, ENSG00000254854, ENSG00000254860, ENSG00000254887, ENSG00000254973, ENSG00000254979, ENSG00000255045, ENSG00000255054, ENSG00000255093, ENSG00000255115, ENSG00000255121, ENSG00000255139, ENSG00000255145, ENSG00000255159, ENSG00000255198, ENSG00000255234, ENSG00000255236, ENSG00000255254, ENSG00000255267, ENSG00000255292, ENSG00000255326, ENSG00000255339, ENSG00000255400,
ENSG00000255432, ENSG00000255439, ENSG00000255443, ENSG00000255507, ENSG00000255508, ENSG00000255513, ENSG00000255517, ENSG00000255568, ENSG00000255606, ENSG00000255663, ENSG00000255835, ENSG00000255864, ENSG00000255872, ENSG00000255921, ENSG00000255966, ENSG00000255968, ENSG00000255992, ENSG00000256007, ENSG00000256028, ENSG00000256030, ENSG00000256035, ENSG00000256100, ENSG00000256128, ENSG00000256151, ENSG00000256164,
ENSG00000256196, ENSG00000256206, ENSG00000256221, ENSG00000256248, ENSG00000256407, ENSG00000256500, ENSG00000256514, ENSG00000256540, ENSG00000256566, ENSG00000256591, ENSG00000256594, ENSG00000256632, ENSG00000256646, ENSG00000256725, ENSG00000256825, ENSG00000256861, ENSG00000256950, ENSG00000257052, ENSG00000257129, ENSG00000257135, ENSG00000257155, ENSG00000257221, ENSG00000257252, ENSG00000257303, ENSG00000257327,
ENSG00000257355, ENSG00000257379, ENSG00000257433, ENSG00000257477, ENSG00000257488, ENSG00000257489, ENSG00000257520, ENSG00000257622, ENSG00000257681, ENSG00000257718, ENSG00000257767, ENSG00000257800, ENSG00000257808, ENSG00000257818, ENSG00000257830, ENSG00000257839, ENSG00000257847, ENSG00000257921, ENSG00000257941, ENSG00000258017, ENSG00000258038, ENSG00000258048, ENSG00000258082, ENSG00000258101, ENSG00000258130,
ENSG00000258186, ENSG00000258253, ENSG00000258256, ENSG00000258304, ENSG00000258311, ENSG00000258325, ENSG00000258384, ENSG00000258404, ENSG00000258446, ENSG00000258457, ENSG00000258465, ENSG00000258503, ENSG00000258504, ENSG00000258539, ENSG00000258552, ENSG00000258568, ENSG00000258569, ENSG00000258595, ENSG00000258620, ENSG00000258623, ENSG00000258633, ENSG00000258636, ENSG00000258653, ENSG00000258655, ENSG00000258658,
ENSG00000258665, ENSG00000258674, ENSG00000258675, ENSG00000258677, ENSG00000258689, ENSG00000258691, ENSG00000258704, ENSG00000258743, ENSG00000258774, ENSG00000258777, ENSG00000258790, ENSG00000258793, ENSG00000258802, ENSG00000258851, ENSG00000258881, ENSG00000258924, ENSG00000258956, ENSG00000258957, ENSG00000258981, ENSG00000258982, ENSG00000258989, ENSG00000258999, ENSG00000259003, ENSG00000259023, ENSG00000259054,
ENSG00000259060, ENSG00000259066, ENSG00000259068, ENSG00000259080, ENSG00000259088, ENSG00000259115, ENSG00000259130, ENSG00000259132, ENSG00000259164, ENSG00000259171, ENSG00000259215, ENSG00000259251, ENSG00000259265, ENSG00000259275, ENSG00000259316, ENSG00000259319, ENSG00000259347, ENSG00000259349, ENSG00000259354, ENSG00000259424, ENSG00000259467, ENSG00000259498, ENSG00000259515, ENSG00000259522, ENSG00000259564,
ENSG00000259577, ENSG00000259580, ENSG00000259595, ENSG00000259641, ENSG00000259685, ENSG00000259687, ENSG00000259700, ENSG00000259709, ENSG00000259712, ENSG00000259717, ENSG00000259753, ENSG00000259784, ENSG00000259786, ENSG00000259788, ENSG00000259826, ENSG00000259827, ENSG00000259843, ENSG00000259863, ENSG00000259867, ENSG00000259943, ENSG00000259984, ENSG00000260000, ENSG00000260007, ENSG00000260018, ENSG00000260031,
ENSG00000260057, ENSG00000260081, ENSG00000260093, ENSG00000260101, ENSG00000260103, ENSG00000260148, ENSG00000260156, ENSG00000260170, ENSG00000260173, ENSG00000260213, ENSG00000260219, ENSG00000260233, ENSG00000260249, ENSG00000260282, ENSG00000260285, ENSG00000260338, ENSG00000260342, ENSG00000260350, ENSG00000260352, ENSG00000260404, ENSG00000260411, ENSG00000260420, ENSG00000260430, ENSG00000260443, ENSG00000260475,
ENSG00000260493, ENSG00000260498, ENSG00000260519, ENSG00000260526, ENSG00000260537, ENSG00000260565, ENSG00000260572, ENSG00000260608, ENSG00000260641, ENSG00000260657, ENSG00000260669, ENSG00000260702, ENSG00000260714, ENSG00000260729, ENSG00000260742, ENSG00000260774, ENSG00000260778, ENSG00000260851, ENSG00000260874, ENSG00000260899, ENSG00000260923, ENSG00000260927, ENSG00000260992, ENSG00000261002, ENSG00000261029,
ENSG00000261067, ENSG00000261071, ENSG00000261147, ENSG00000261202, ENSG00000261215, ENSG00000261220, ENSG00000261227, ENSG00000261242, ENSG00000261349, ENSG00000261420, ENSG00000261423, ENSG00000261427, ENSG00000261431, ENSG00000261437, ENSG00000261459, ENSG00000261485, ENSG00000261487, ENSG00000261522, ENSG00000261553, ENSG00000261575, ENSG00000261595, ENSG00000261691, ENSG00000261717, ENSG00000261727, ENSG00000261832,
ENSG00000261884, ENSG00000261886, ENSG00000262001, ENSG00000262099, ENSG00000262294, ENSG00000262304, ENSG00000262481, ENSG00000262587, ENSG00000262633, ENSG00000262660, ENSG00000262681, ENSG00000262692, ENSG00000262728, ENSG00000262879, ENSG00000262903, ENSG00000263017, ENSG00000263020, ENSG00000263063, ENSG00000263096, ENSG00000263212, ENSG00000263293, ENSG00000263345, ENSG00000263370, ENSG00000263620, ENSG00000263682,
ENSG00000263709, ENSG00000263809, ENSG00000263873, ENSG00000263884, ENSG00000263917, ENSG00000264057, ENSG00000264138, ENSG00000264148, ENSG00000264187, ENSG00000264193, ENSG00000264300, ENSG00000264345, ENSG00000264488, ENSG00000264538, ENSG00000264668, ENSG00000264772, ENSG00000264834, ENSG00000264845, ENSG00000264920, ENSG00000265008, ENSG00000265028, ENSG00000265257, ENSG00000265451, ENSG00000265794, ENSG00000265799,
ENSG00000265818, ENSG00000265888, ENSG00000265982, ENSG00000266013, ENSG00000266202, ENSG00000266302, ENSG00000266441, ENSG00000266673, ENSG00000266824, ENSG00000266865, ENSG00000266904, ENSG00000266929, ENSG00000266933, ENSG00000266950, ENSG00000266955, ENSG00000266969, ENSG00000267001, ENSG00000267002, ENSG00000267022, ENSG00000267047, ENSG00000267048, ENSG00000267059, ENSG00000267099, ENSG00000267110, ENSG00000267120,
ENSG00000267121, ENSG00000267140, ENSG00000267144, ENSG00000267147, ENSG00000267150, ENSG00000267174, ENSG00000267179, ENSG00000267185, ENSG00000267191, ENSG00000267228, ENSG00000267239, ENSG00000267261, ENSG00000267268, ENSG00000267278, ENSG00000267280, ENSG00000267282, ENSG00000267299, ENSG00000267312, ENSG00000267314, ENSG00000267317, ENSG00000267321, ENSG00000267322, ENSG00000267333, ENSG00000267334, ENSG00000267335,
ENSG00000267340, ENSG00000267348, ENSG00000267395, ENSG00000267396, ENSG00000267404, ENSG00000267416, ENSG00000267422, ENSG00000267446, ENSG00000267475, ENSG00000267477, ENSG00000267519, ENSG00000267530, ENSG00000267532, ENSG00000267581, ENSG00000267582, ENSG00000267597, ENSG00000267598, ENSG00000267676, ENSG00000267699, ENSG00000267737, ENSG00000267740, ENSG00000267751, ENSG00000267760, ENSG00000267764, ENSG00000267827,
ENSG00000267852, ENSG00000267858, ENSG00000267952, ENSG00000267980, ENSG00000267986, ENSG00000268061, ENSG00000268133, ENSG00000268163, ENSG00000268173, ENSG00000268186, ENSG00000268230, ENSG00000268266, ENSG00000268364, ENSG00000268400, ENSG00000268510, ENSG00000268614, ENSG00000268643, ENSG00000268744, ENSG00000268750, ENSG00000268758, ENSG00000268784, ENSG00000268790, ENSG00000268858, ENSG00000268870, ENSG00000268889,
ENSG00000268938, ENSG00000269019, ENSG00000269026, ENSG00000269032, ENSG00000269038, ENSG00000269054, ENSG00000269107, ENSG00000269110, ENSG00000269139, ENSG00000269145, ENSG00000269148, ENSG00000269153, ENSG00000269172, ENSG00000269303, ENSG00000269307, ENSG00000269352, ENSG00000269388, ENSG00000269403, ENSG00000269476, ENSG00000269514, ENSG00000269516, ENSG00000269533, ENSG00000269590, ENSG00000269646, ENSG00000269737,
ENSG00000269749, ENSG00000269755, ENSG00000269859, ENSG00000269921, ENSG00000269954, ENSG00000269961, ENSG00000269968, ENSG00000270024, ENSG00000270084, ENSG00000270090, ENSG00000270136, ENSG00000270149, ENSG00000270177, ENSG00000270228, ENSG00000270299, ENSG00000270330, ENSG00000270332, ENSG00000270344, ENSG00000270419, ENSG00000270435, ENSG00000270504, ENSG00000270604, ENSG00000270607, ENSG00000270673, ENSG00000270761,
ENSG00000270775, ENSG00000270808, ENSG00000270868, ENSG00000270872, ENSG00000270876, ENSG00000270896, ENSG00000270960, ENSG00000270982, ENSG00000271002, ENSG00000271040, ENSG00000271119, ENSG00000271129, ENSG00000271192, ENSG00000271200, ENSG00000271335, ENSG00000271361, ENSG00000271380, ENSG00000271400, ENSG00000271443, ENSG00000271538, ENSG00000271576, ENSG00000271581, ENSG00000271600, ENSG00000271680, ENSG00000271714,
ENSG00000271727, ENSG00000271741, ENSG00000271784, ENSG00000271857, ENSG00000271888, ENSG00000271918, ENSG00000271949, ENSG00000271980, ENSG00000271991, ENSG00000272057, ENSG00000272081, ENSG00000272086, ENSG00000272104, ENSG00000272139, ENSG00000272145, ENSG00000272172, ENSG00000272192, ENSG00000272195, ENSG00000272205, ENSG00000272259, ENSG00000272269, ENSG00000272273, ENSG00000272277, ENSG00000272282, ENSG00000272384,
ENSG00000272410, ENSG00000272438, ENSG00000272459, ENSG00000272502, ENSG00000272523, ENSG00000272524, ENSG00000272525, ENSG00000272556, ENSG00000272562, ENSG00000272617, ENSG00000272645, ENSG00000272647, ENSG00000272657, ENSG00000272662, ENSG00000272663, ENSG00000272677, ENSG00000272679, ENSG00000272693, ENSG00000272710, ENSG00000272721, ENSG00000272734, ENSG00000272741, ENSG00000272752, ENSG00000272762, ENSG00000272772,
ENSG00000272822, ENSG00000272853, ENSG00000272888, ENSG00000272894, ENSG00000272916, ENSG00000272921, ENSG00000272931, ENSG00000272933, ENSG00000272967, ENSG00000272969, ENSG00000272980, ENSG00000272994, ENSG00000273004, ENSG00000273015, ENSG00000273025, ENSG00000273049, ENSG00000273106, ENSG00000273129, ENSG00000273137, ENSG00000273154, ENSG00000273155, ENSG00000273167, ENSG00000273179, ENSG00000273184, ENSG00000273189,
ENSG00000273217, ENSG00000273249, ENSG00000273269, ENSG00000273270, ENSG00000273297, ENSG00000273299, ENSG00000273331, ENSG00000273340, ENSG00000273341, ENSG00000273345, ENSG00000273432, ENSG00000273472, ENSG00000273536, ENSG00000273571, ENSG00000273596, ENSG00000273654, ENSG00000273674, ENSG00000273704, ENSG00000273721, ENSG00000273724, ENSG00000273734, ENSG00000273784, ENSG00000273812, ENSG00000273948, ENSG00000274086,
ENSG00000274259, ENSG00000274265, ENSG00000274269, ENSG00000274293, ENSG00000274430, ENSG00000274547, ENSG00000274562, ENSG00000274605, ENSG00000274721, ENSG00000274740, ENSG00000274760, ENSG00000274798, ENSG00000274836, ENSG00000274874, ENSG00000274922, ENSG00000275121, ENSG00000275157, ENSG00000275198, ENSG00000275294, ENSG00000275348, ENSG00000275372, ENSG00000275386, ENSG00000275406, ENSG00000275559, ENSG00000275613,
ENSG00000275630, ENSG00000275645, ENSG00000275646, ENSG00000275674, ENSG00000275756, ENSG00000275875, ENSG00000275942, ENSG00000275948, ENSG00000276087, ENSG00000276089, ENSG00000276116, ENSG00000276141, ENSG00000276185, ENSG00000276210, ENSG00000276302, ENSG00000276386, ENSG00000276530, ENSG00000276609, ENSG00000276670, ENSG00000276685, ENSG00000276784, ENSG00000276805, ENSG00000276868, ENSG00000276991, ENSG00000277040,
ENSG00000277072, ENSG00000277108, ENSG00000277112, ENSG00000277142, ENSG00000277269, ENSG00000277324, ENSG00000277427, ENSG00000277460, ENSG00000277502, ENSG00000277511, ENSG00000277524, ENSG00000277583, ENSG00000277599, ENSG00000277602, ENSG00000277782, ENSG00000277830, ENSG00000277922, ENSG00000277941, ENSG00000277968, ENSG00000277981, ENSG00000278013, ENSG00000278050, ENSG00000278083, ENSG00000278144, ENSG00000278330,
ENSG00000278400, ENSG00000278419, ENSG00000278513, ENSG00000278572, ENSG00000278708, ENSG00000278773, ENSG00000278865, ENSG00000278887, ENSG00000278922, ENSG00000278952, ENSG00000278953, ENSG00000278966, ENSG00000278969, ENSG00000278993, ENSG00000278998, ENSG00000279029, ENSG00000279035, ENSG00000279040, ENSG00000279048, ENSG00000279063, ENSG00000279086, ENSG00000279093, ENSG00000279114, ENSG00000279120, ENSG00000279136,
ENSG00000279140, ENSG00000279161, ENSG00000279163, ENSG00000279164, ENSG00000279172, ENSG00000279174, ENSG00000279176, ENSG00000279198, ENSG00000279212, ENSG00000279227, ENSG00000279235, ENSG00000279243, ENSG00000279253, ENSG00000279257, ENSG00000279259, ENSG00000279283, ENSG00000279286, ENSG00000279306, ENSG00000279322, ENSG00000279329, ENSG00000279362, ENSG00000279363, ENSG00000279369, ENSG00000279396, ENSG00000279407,
ENSG00000279409, ENSG00000279422, ENSG00000279430, ENSG00000279431, ENSG00000279433, ENSG00000279446, ENSG00000279450, ENSG00000279469, ENSG00000279491, ENSG00000279584, ENSG00000279601, ENSG00000279602, ENSG00000279605, ENSG00000279629, ENSG00000279631, ENSG00000279641, ENSG00000279673, ENSG00000279689, ENSG00000279691, ENSG00000279699, ENSG00000279708, ENSG00000279711, ENSG00000279742, ENSG00000279753, ENSG00000279781,
ENSG00000279791, ENSG00000279799, ENSG00000279809, ENSG00000279827, ENSG00000279840, ENSG00000279877, ENSG00000279879, ENSG00000279886, ENSG00000279900, ENSG00000279901, ENSG00000279925, ENSG00000279930, ENSG00000279939, ENSG00000279979, ENSG00000279988, ENSG00000279992, ENSG00000279993, ENSG00000280022, ENSG00000280032, ENSG00000280035, ENSG00000280040, ENSG00000280042, ENSG00000280046, ENSG00000280122, ENSG00000280132,
ENSG00000280136, ENSG00000280138, ENSG00000280155, ENSG00000280161, ENSG00000280163, ENSG00000280177, ENSG00000280186, ENSG00000280211, ENSG00000280233, ENSG00000280247, ENSG00000280277, ENSG00000280302, ENSG00000280303, ENSG00000280326, ENSG00000280331, ENSG00000280351, ENSG00000280362, ENSG00000280367, ENSG00000280407, ENSG00000280417, ENSG00000280426, ENSG00000280440, ENSG00000280530, ENSG00000280571, ENSG00000280671,
ENSG00000280717, ENSG00000280734, ENSG00000280744, ENSG00000280778, ENSG00000280852, ENSG00000280890, ENSG00000280916, ENSG00000280987, ENSG00000281010, ENSG00000281039, ENSG00000281126, ENSG00000281348, ENSG00000281501, ENSG00000281566, ENSG00000281620, ENSG00000281641, ENSG00000281656, ENSG00000282278, ENSG00000282527, ENSG00000282682, ENSG00000282827, ENSG00000282836, ENSG00000282840, ENSG00000282870, ENSG00000282995,
ENSG00000282996, ENSG00000283064, ENSG00000283108, ENSG00000283138, ENSG00000283142, ENSG00000283143, ENSG00000283155, ENSG00000283176, ENSG00000283189, ENSG00000283196, ENSG00000283197, ENSG00000283201, ENSG00000283208, ENSG00000283224, ENSG00000283229, ENSG00000283234, ENSG00000283251, ENSG00000283263, ENSG00000283270, ENSG00000283299, ENSG00000283321, ENSG00000283332, ENSG00000283352, ENSG00000283411, ENSG00000283430,
ENSG00000283451, ENSG00000283515, ENSG00000283528, ENSG00000283549, ENSG00000283563, ENSG00000283580, ENSG00000283590, ENSG00000283619, ENSG00000283627, ENSG00000283635, ENTPD1-AS1, ENTPD2, ENTPD3, ENTPD3-AS1, ENTPD4, ENTPD5, ENTPD6, ENTPD7, ENTR1, ENTREP3, ENY2, EOLA1, EOLA1-DT, EOLA2, EOLA2-DT,
EP300, EP300-AS1, EP400, EP400P1, EPAS1, EPB41, EPB41L1, EPB41L2, EPB41L4A, EPB41L4B, EPB41L5, EPC1, EPC1-AS1, EPC2, EPCAM, EPCIP-AS1, EPDR1, EPG5, EPHA2, EPHA3, EPHA4, EPHA5, EPHA5-AS1, EPHA6, EPHA7,
EPHB1, EPHB2, EPHB3, EPHB4, EPHB6, EPHX1, EPHX3, EPHX4, EPIC1, EPM2A, EPM2A-DT, EPM2AIP1, EPN1, EPN2, EPN3, EPOR, EPPK1, EPRS1, EPS15, EPS15-AS1, EPS15L1, EPS8, EPS8L1, EPS8L2, EPSTI1,
ERAP1, ERBB2, ERBB3, ERBIN, ERC1, ERC2, ERCC1, ERCC2, ERCC3, ERCC4, ERCC5, ERCC6, ERCC6L, ERCC6L2, ERCC6L2-AS1, ERCC8, EREG, ERF, ERFE, ERG28, ERGIC1, ERGIC3, ERH, ERI1, ERI2,
ERI3, ERICH1, ERICH6-AS1, ERLIN1, ERLIN2, ERLN, ERMAP, ERMARD, ERMN, ERMP1, ERN1, ERO1A, ERO1B, ERP29, ERP44, ERRFI1, ESAM, ESAM-AS1, ESCO1, ESCO2, ESD, ESF1, ESM1, ESPL1, ESPN,
ESPNL, ESR2, ESRP1, ESRP2, ESRRA, ESRRB, ESS2, ESYT1, ESYT2, ESYT3, ETAA1, ETF1, ETFA, ETFB, ETFBKMT, ETFDH, ETFRF1, ETHE1, ETNK1, ETNK1-DT, ETNK2, ETNPPL, ETS1, ETS2, ETV1,
ETV2, ETV3, ETV4, ETV5, ETV6, ETV7, EVA1C, EVC, EVI5, EVI5L, EVL, EVPL, EVPLL, EWSAT1, EWSR1, EXD1, EXD2, EXD3, EXO1, EXO5, EXOC1, EXOC2, EXOC3, EXOC3L1, EXOC3L4,
EXOC4, EXOC5, EXOC6, EXOC6B, EXOC7, EXOC8, EXOG, EXOSC1, EXOSC10, EXOSC2, EXOSC3, EXOSC4, EXOSC5, EXOSC6, EXOSC7, EXOSC8, EXPH5, EXT1, EXT2, EXTL2, EXTL3, EXTL3-AS1, EYA1, EYA3, EYA4,
EZH1, EZH2, EZR, EZR-AS1, F11R, F12, F13A1, F2, F2R, F2RL1, F2RL2, F2RL3, F3, F5, F7, F8, FA2H, FAABTP, FAAH, FAAP100, FAAP20, FAAP24, FABP3, FABP5, FABP5P3,
FABP6, FADD, FADS1, FADS2, FADS3, FAF1, FAF2, FAH, FAHD1, FAHD2A, FAHD2B, FAIM, FALEC, FAM107A, FAM107B, FAM110A, FAM110B, FAM111A, FAM111A-DT, FAM111B, FAM114A1, FAM114A2, FAM117B, FAM120A, FAM120AOS,
FAM120B, FAM120C, FAM124A, FAM131A, FAM131B-AS2, FAM131C, FAM133A, FAM133B, FAM133GP, FAM135A, FAM13A, FAM13B, FAM13C, FAM149A, FAM149B1, FAM151B, FAM151B-DT, FAM156A, FAM157A, FAM157D, FAM161A, FAM161B, FAM162A, FAM167A, FAM168A,
FAM168B, FAM169A, FAM169BP, FAM171A1, FAM171A2, FAM171B, FAM174A, FAM174A-DT, FAM174B, FAM174C, FAM178B, FAM184A, FAM185A, FAM186A, FAM187A, FAM193A, FAM193B, FAM194C, FAM199X, FAM204A, FAM20A, FAM20B, FAM20C, FAM216A, FAM217A,
FAM217B, FAM219A, FAM219B, FAM21EP, FAM220A, FAM221A, FAM221B, FAM222A, FAM222B, FAM225A, FAM225B, FAM227A, FAM227B, FAM228B, FAM229B, FAM234A, FAM234B, FAM241B, FAM24B, FAM25A, FAM27C, FAM32A, FAM3A, FAM3C, FAM3D,
FAM43A, FAM47E, FAM47E-STBD1, FAM50A, FAM50B, FAM53A, FAM53B, FAM66B, FAM66C, FAM76A, FAM76B, FAM78B, FAM81A, FAM86B3P, FAM86C1P, FAM86C2P, FAM86DP, FAM86EP, FAM86FP, FAM86GP, FAM86HP, FAM86JP, FAM86KP, FAM87B, FAM88B,
FAM89A, FAM89B, FAM8A1, FAM91A1, FAM9B, FAN1, FANCA, FANCB, FANCD2, FANCE, FANCG, FANCI, FANCL, FANCM, FANK1, FAR1, FARP1, FARP2, FARS2, FARS2-AS1, FARSB, FAS, FASN, FASTK, FASTKD1,
FASTKD2, FASTKD3, FASTKD4, FASTKD5, FAT1, FAT4, FAU, FAUP3, FAUP4, FAXC, FAXDC2, FBF1, FBH1, FBL, FBLIM1, FBLN1, FBLN2, FBLN5, FBLN7, FBN1, FBN1-DT, FBN2, FBP1, FBRS, FBXL12,
FBXL13, FBXL14, FBXL15, FBXL17, FBXL18, FBXL19, FBXL19-AS1, FBXL2, FBXL20, FBXL3, FBXL4, FBXL5, FBXL6, FBXL7, FBXL8, FBXO10, FBXO11, FBXO15, FBXO16, FBXO17, FBXO2, FBXO21, FBXO22, FBXO24, FBXO27,
FBXO3, FBXO30, FBXO31, FBXO32, FBXO33, FBXO34, FBXO34-AS1, FBXO36, FBXO38, FBXO4, FBXO41, FBXO42, FBXO43, FBXO44, FBXO45, FBXO46, FBXO48, FBXO5, FBXO6, FBXO7, FBXO8, FBXO9, FBXW11, FBXW2, FBXW4,
FBXW5, FBXW7, FBXW8, FBXW9, FCF1, FCGRT, FCHO1, FCHO2, FCHSD1, FCHSD2, FCRL1, FCRL6, FCRLB, FCSK, FDFT1, FDPS, FDX1, FDX2, FDXACB1, FDXR, FECH, FEM1A, FEM1B, FEM1C, FEN1,
FER, FER1L4, FERMT1, FERMT2, FERMT3, FERRY3, FEZ2, FEZF1, FEZF1-AS1, FFAR4, FGD1, FGD3, FGD4, FGD5-AS1, FGD6, FGF1, FGF10, FGF10-AS1, FGF11, FGF14-AS2, FGF14-IT1, FGF18, FGF19, FGF20, FGF22,
FGF5, FGF8, FGF9, FGFBP2, FGFR1, FGFR1OP2, FGFR2, FGFR3P6, FGFR4, FGFRL1, FGGY, FH, FHAD1, FHIP1A, FHIP1A-DT, FHIP1B, FHIP2A, FHIP2B, FHIT, FHL1, FHL1P1, FHL2, FHL3, FHOD1, FHOD3,
FIBCD1, FICD, FIG4, FIGN, FIGNL1, FILIP1L, FIP1L1, FIRRE, FIRRM, FIS1, FITM2, FIZ1, FJX1, FKBP10, FKBP14, FKBP1A, FKBP2, FKBP3, FKBP4, FKBP5, FKBP7, FKBP8, FKBP9, FKBPL, FKRP,
FKTN, FKTN-AS1, FLAD1, FLCN, FLG-AS1, FLI1, FLII, FLJ30679, FLJ33534, FLJ38576, FLJ46284, FLNA, FLNB, FLNC, FLNC-AS1, FLOT1, FLOT2, FLRT2, FLRT2-AS1, FLRT3, FLT3LG, FLVCR1, FLVCR1-DT, FLVCR2, FLVCR2-AS1,
FLYWCH1, FLYWCH2, FMC1-LUC7L2, FMN1, FMNL1, FMNL2, FMNL3, FMO4, FMO5, FMR1, FMR1-AS1, FN1, FN3K, FN3KRP, FNBP1, FNBP1L, FNBP4, FNDC1, FNDC11, FNDC3A, FNDC3B, FNDC4, FNDC5, FNDC7, FNIP1,
FNIP2, FNTA, FNTB, FO704657.1, FOCAD, FOCAD-AS1, FOLH1, FOLR1, FOS, FOSB, FOSL1, FOSL2, FOSL2-AS1, FOXA1, FOXA2, FOXA3, FOXC1, FOXD3, FOXD3-AS1, FOXF2-DT, FOXJ1, FOXJ2, FOXJ3, FOXK1, FOXK2,
FOXM1, FOXN2, FOXN3, FOXN3-AS1, FOXN4, FOXO1, FOXO3, FOXO4, FOXP1, FOXP2, FOXP4, FOXP4-AS1, FOXQ1, FOXRED1, FOXRED2, FP565171.1, FPGS, FPGT, FPGT-TNNI3K, FRA10AC1, FRAS1, FRAT1, FRAT2, FREM2, FREY1,
FRG1, FRG1-DT, FRG1BP, FRG1CP, FRG1HP, FRMD3, FRMD3-AS1, FRMD4A, FRMD4B, FRMD5, FRMD6, FRMD6-AS1, FRMD8, FRMPD2, FRRS1, FRS2, FRS3, FRY, FRYL, FSAF1, FSCN1, FSCN2, FSD1L, FSIP1, FST,
FSTL3, FSTL5, FTCD, FTCDNL1, FTH1, FTL, FTO, FTSJ1, FTSJ3, FTX, FUBP1, FUBP3, FUCA1, FUCA2, FUNDC1, FUNDC2, FURIN, FUS, FUT3, FUT4, FUT8, FUZ, FXN, FXR1, FXR2,
FXYD2, FXYD3, FXYD5, FXYD6, FXYD7, FYCO1, FYN, FYRD1, FYTTD1, FZD1, FZD2, FZD3, FZD4, FZD4-DT, FZD5, FZD6, FZD7, FZD8, FZR1, G2E3, G3BP1, G3BP2, G6PC3, G6PD, GAA,
GAB1, GAB2, GAB3, GABARAP, GABARAPL1, GABARAPL2, GABBR1, GABBR2, GABPA, GABPB1, GABPB2, GABRB1, GABRE, GAD1, GADD45A, GADD45B, GADD45G, GADD45GIP1, GAK, GAL3ST1, GAL3ST4, GALE, GALK1, GALK2, GALM,
GALNS, GALNT1, GALNT10, GALNT11, GALNT12, GALNT13, GALNT14, GALNT16, GALNT18, GALNT2, GALNT4, GALNT6, GALNT7, GALNT7-DT, GALNT9, GALT, GAMT, GAN, GANAB, GANC, GAPDH, GAPDHS, GAPVD1, GAR1, GAR1-DT,
GAREM1, GARNL3, GARRE1, GARS1, GART, GAS1RR, GAS2, GAS2L1, GAS2L3, GAS5, GAS6, GAS7, GASK1B, GASK1B-AS1, GATA2, GATA6, GATA6-AS1, GATAD1, GATAD2A, GATAD2B, GATB, GATC, GATD1, GATD1-DT, GATM,
GBA1, GBA1LP, GBA2, GBP1, GBP3, GBX1, GCA, GCAT, GCAWKR, GCC1, GCC2, GCC2-AS1, GCDH, GCFC2, GCGR, GCH1, GCHFR, GCKR, GCLC, GCLM, GCNT1, GCNT2, GCOM1, GDAP1, GDAP1L1,
GDAP2, GDE1, GDF11, GDF15, GDF5, GDI1, GDI2, GDPD1, GDPD3, GDPD5, GDPGP1, GEM, GEMIN4, GEMIN5, GEMIN6, GEMIN7, GEMIN8, GEN1, GET1, GET3, GET4, GFAP, GFER, GFI1B, GFM1,
GFM2, GFOD1, GFOD2, GFOD3P, GFPT1, GFPT2, GFRA2, GFUS, GGA1, GGA2, GGA3, GGACT, GGCT, GGCTP1, GGCX, GGH, GGN, GGNBP2, GGPS1, GGT1, GGT5, GGT7, GH1, GH2, GHET1,
GHITM, GHR, GHRHR, GID4, GIGYF1, GIGYF2, GIHCG, GIN1, GINM1, GINS2, GINS3, GINS4, GIPC1, GIPC2, GIPR, GIT1, GIT2, GJA3, GJB3, GJC1, GJC3, GK, GK5, GKAP1, GLA,
GLB1, GLB1L, GLB1L3, GLCCI1, GLCE, GLG1, GLI1, GLI2, GLI3, GLI4, GLIPR1, GLIPR1L1, GLIPR2, GLIS1, GLIS2, GLIS2-AS1, GLIS3, GLMN, GLMP, GLO1, GLOD4, GLOD5, GLP2R, GLRA1, GLRA3,
GLRB, GLRX, GLRX3, GLRX5, GLS, GLS2, GLT8D1, GLT8D2, GLTC1, GLTP, GLUD1, GLUD1P3, GLUD2, GLUL, GLYATL1-AS1, GLYCTK, GLYR1, GM2A, GMCL1, GMDS, GMDS-DT, GMEB1, GMEB2, GMFB, GMFG,
GMIP, GMNC, GMNN, GMPPA, GMPPB, GMPR, GMPR2, GMPS, GMPSP1, GNA11, GNA12, GNA13, GNA14, GNA15-DT, GNAI1, GNAI2, GNAI3, GNAL, GNAQ, GNAS, GNAT1, GNAT2, GNAZ, GNB1, GNB1-DT,
GNB1L, GNB2, GNB4, GNB5, GNE, GNG10, GNG11, GNG12, GNG12-AS1, GNG2, GNG3, GNG4, GNG5, GNG7, GNGT2, GNL1, GNL2, GNL3, GNL3L, GNMT, GNPAT, GNPDA1, GNPDA2, GNPNAT1, GNPTAB,
GNPTG, GNRHR2, GNS, GOLGA1, GOLGA2, GOLGA2P5, GOLGA3, GOLGA4, GOLGA4-AS1, GOLGA5, GOLGA7, GOLGA7B, GOLGA7B-DT, GOLGA8B, GOLGB1, GOLIM4, GOLM1, GOLM2, GOLPH3, GOLPH3L, GOLT1B, GON4L, GON7, GOPC, GORAB,
GORAB-AS1, GORASP1, GORASP2, GOSR1, GOSR2, GOT1, GOT1-DT, GOT2, GP6, GP9, GPAA1, GPALPP1, GPAM, GPANK1, GPAT3, GPAT4, GPATCH11, GPATCH2, GPATCH2L, GPATCH4, GPBAR1, GPBP1, GPBP1L1, GPC1, GPC1-AS1,
GPC2, GPC5, GPCPD1, GPD1L, GPD2, GPER1, GPHN, GPHRA, GPHRB, GPI, GPKOW, GPLD1, GPM6A, GPN1, GPN2, GPN3, GPNMB, GPR107, GPR108, GPR132, GPR135, GPR137, GPR137B, GPR137C, GPR146,
GPR155, GPR156, GPR157, GPR158, GPR160, GPR161, GPR162, GPR17, GPR173, GPR176, GPR176-DT, GPR180, GPR19, GPR20, GPR3, GPR35, GPR37, GPR39, GPR63, GPR68, GPR78, GPR85, GPRASP3, GPRC5A, GPRC5B,
GPRC5C, GPRC5D-AS1, GPRIN1, GPRIN3, GPS1, GPS2, GPSM1, GPSM2, GPSM3, GPT2, GPX1, GPX3, GPX4, GPX5, GRAMD1A, GRAMD1B, GRAMD1C, GRAMD2A, GRAMD4, GRB10, GRB2, GRB7, GREB1, GREB1L, GREB1L-DT,
GREM2, GRHL1, GRHL3, GRHPR, GRIA4, GRID1-AS2, GRIFIN, GRIK4, GRIN2A, GRIN2C, GRIN3B, GRINA, GRIP1, GRIPAP1, GRK2, GRK3, GRK3-AS1, GRK4, GRK5, GRK6, GRM8, GRN, GRPEL1, GRPEL2, GRPR,
GRSF1, GRWD1, GSAP, GSDMA, GSDMB, GSDMC, GSDMD, GSDME, GSE1, GSE1-AS1, GSEC, GSG1, GSK3A, GSK3B, GSK3B-DT, GSKIP, GSN, GSN-AS1, GSPT1, GSPT2, GSR, GSTA4, GSTCD, GSTM1, GSTM2,
GSTM3, GSTM4, GSTO2, GSTP1, GSTZ1, GSX2, GTF2A1, GTF2A1-AS1, GTF2A2, GTF2B, GTF2E1, GTF2E2, GTF2F1, GTF2F2, GTF2H2C, GTF2H3, GTF2I, GTF2IP1, GTF2IP12, GTF2IP4, GTF2IRD1, GTF2IRD2B, GTF3A, GTF3C1, GTF3C2,
GTF3C2-AS2, GTF3C3, GTF3C4, GTF3C5, GTF3C6, GTPBP1, GTPBP2, GTPBP3, GTPBP4, GTPBP6, GTPBP8, GUCA1A, GUCA2A, GUCD1, GUCY1A1, GUCY1A2, GUCY1B1, GUCY1B2, GUF1, GUK1, GULP1, GUSB, GUSBP1, GUSBP11, GUSBP2,
GVQW3, GXYLT1, GXYLT2, GYG1, GYS1, GZF1, H1-0, H1-10, H1-4, H1-6, H1-9P, H2AC11, H2AC12, H2AC13, H2AC15, H2AC17, H2AC20, H2AC21, H2AC4, H2AC6, H2AJ, H2AX, H2AZ1, H2AZ2, H2AZ2-DT,
H2BC11, H2BC12, H2BC13, H2BC15, H2BC17, H2BC18, H2BC21, H2BC3, H2BC4, H2BC5, H3-3A, H3-3B, H3C1, H3C10, H3C12, H3C13, H3C9P, H4C1, H4C11, H4C12, H4C16, H4C2, H4C4, H4C7, H4C8,
H6PD, HAAO, HABP4, HACD1, HACD2, HACD3, HACL1, HACL2, HADH, HADHA, HADHB, HAGH, HAGHL, HAGLR, HAPLN1, HAPSTR1, HARBI1, HARS1, HARS2, HAS2, HAS2-AS1, HAS3, HASPIN, HAT1, HAUS1,
HAUS2, HAUS3, HAUS4, HAUS5, HAUS6, HAUS7, HAUS8, HAVCR2, HAX1, HBEGF, HBP1, HBS1L, HCAR1, HCCS, HCCS-DT, HCFC1, HCFC2, HCG15, HCG18, HCG20, HCG25, HCG27, HCG9, HCLS1, HCN3,
HCN4, HCP5, HCRTR1, HDAC10, HDAC11, HDAC11-AS1, HDAC2, HDAC3, HDAC4, HDAC4-AS1, HDAC5, HDAC6, HDAC7, HDAC8, HDAC9, HDDC2, HDDC3, HDGF, HDGFL2, HDGFL3, HDHD2, HDHD3, HDHD5-AS1, HDLBP, HEATR1,
HEATR4, HEATR5A, HEATR5A-DT, HEATR5B, HEATR6, HEBP1, HEBP2, HECA, HECTD1, HECTD2, HECTD3, HECTD4, HECW1, HECW2, HEG1, HEIH, HELB, HELLS, HELQ, HELT, HELZ, HELZ2, HEMK1, HEMK2, HERC1,
HERC2P2, HERC3, HERC4, HERC5, HERC6, HERPUD1, HERPUD2, HERPUD2-AS1, HES1, HES2, HES4, HES6, HES7, HESX1, HEXA, HEXA-AS1, HEXB, HEXD, HEXIM1, HEXIM2, HEXIM2-AS2, HEY1, HEY2, HEY2-AS1, HEYL

Factor: CDKN1B (cyclin dependent kinase inhibitor 1B)
